Organism: Mus musculus
Source: Gene Ontology annotations
Aspect: cellular component
Evidence codes: IEA electronic annotation; ISO sequence orthology; ISS sequence or structural similarity; TAS traceable author statement

Genes annotated directly (4):
- Igfals: part of, ISS; ISO
- Igfbp3: part of, ISS; ISO; IEA
- Igfbp5: part of, TAS PMID:15010534; ISS; IEA; ISO
- Igf1: part of, TAS PMID:15010534; ISS; IEA; ISO

GO term: insulin-like growth factor ternary complex
A complex of three proteins, which in animals is approximately 150kDa and consists of the insulin-like growth factor (IGF), the insulin-like growth factor binding protein-3 (IGFBP-3), or -5 (IGFBP-5) and an acid-labile subunit (ALS). The complex plays a role in growth and development.
Identifier: GO:0042567
Synonyms: IGF ternary complex
Parent terms: is a insulin-like growth factor binding protein complex
